merotelic kinetochore attachment during mitosis
Schizosaccharomyces pombe, PomBase single-locus phenotype annotations

A cellular process phenotype in which the attachment of spindle microtubules to the kinetochore during a mitotic nuclear division results in the connection of a single kinetochore to both spindle poles.

Identifier: FYPO:0004381
Synonyms: merotelic attachment of spindle microtubules to kinetochore during mitosis; merotelic kinetochore attachment during mitotic nuclear division
Parent terms: is a merotelic kinetochore attachment; is a abnormal attachment of mitotic spindle microtubules to kinetochore

Genes whose perturbation gives this phenotype (2):
- ark1 (aurora kinase): ark1-as3 (amino_acid_mutation, Not assayed or wild type, microscopy) PMID:25778919
- csm1 (microtubule-site clamp monopolin complex subunit Csm1/Pcs1): csm1delta (deletion, microscopy) PMID:25778919
